Set: YAPC
Species: Homo sapiens
Database: Harmonizome dataset COSMIC Cell Line Gene CNV Profiles
Set type: cell line
Association: gene-cell line associations by copy number variation of gene across cell lines
Measurement: copy number variation by microarray

High copy number (118):
- SEC14L5 (SEC14 like lipid binding 5)
- ACTRT2 (actin related protein T2)
- RER1 (retention in endoplasmic reticulum sorting receptor 1)
- FAAP20 (FA core complex associated protein 20)
- EEF2KMT (eukaryotic elongation factor 2 lysine methyltransferase)
- NAGPA (N-acetylglucosamine-1-phosphodiester alpha-N-acetylglucosaminidase)
- C16orf89 (chromosome 16 open reading frame 89)
- NAGPA-AS1 (NAGPA antisense RNA 1)
- PEX10 (peroxisomal biogenesis factor 10)
- ALG1 (ALG1 chitobiosyldiphosphodolichol beta-mannosyltransferase)
- SKI (SKI proto-oncogene)
- MIR4251 (microRNA 4251)
- LOC115110
- GTPBP2 (GTP binding protein 2)
- CRIP3 (cysteine rich protein 3)
- POLH (DNA polymerase eta)
- SLC22A7 (solute carrier family 22 member 7)
- PRXL2B (peroxiredoxin like 2B)
- XPO5 (exportin 5)
- MMEL1 (membrane metalloendopeptidase like 1)
- GRIK3 (glutamate ionotropic receptor kainate type subunit 3)
- TTC34 (tetratricopeptide repeat domain 34)
- POLR1C (RNA polymerase I and III subunit C)
- ZNF318 (zinc finger protein 318)
- VEGFA (vascular endothelial growth factor A)
- TJAP1 (tight junction associated protein 1)
- MRPS18A (mitochondrial ribosomal protein S18A)
- RSPH9 (radial spoke head component 9)
- YIPF3 (Yip1 domain family member 3)
- ABCC10 (ATP binding cassette subfamily C member 10)
- DLK2 (delta like non-canonical Notch ligand 2)
- LINC03040 (long independently transcribed non-coding RNA 3040)
- MAD2L1BP (MAD2L1 binding protein)
- TTBK1 (tau tubulin kinase 1)
- TNFRSF14 (TNF receptor superfamily member 14)
- LRRC73 (leucine rich repeat containing 73)
- PLCH2 (phospholipase C eta 2)
- HES5 (hes family bHLH transcription factor 5)
- PANK4 (pantothenate kinase 4 (inactive))
- ZC3H12A (zinc finger CCCH-type containing 12A)
- MEAF6 (MYST/Esa1 associated factor 6)
- MIR5581 (microRNA 5581)
- MIR4255 (microRNA 4255)
- SNIP1 (Smad nuclear interacting protein 1)
- BTBD9 (BTB domain containing 9)
- TREML5P (triggering receptor expressed on myeloid cells like 5, pseudogene)
- TREM2 (triggering receptor expressed on myeloid cells 2)
- TREM1 (triggering receptor expressed on myeloid cells 1)
- TREML4 (triggering receptor expressed on myeloid cells like 4)
- TREML1 (triggering receptor expressed on myeloid cells like 1)
- TREML2 (triggering receptor expressed on myeloid cells like 2)
- OARD1 (O-acyl-ADP-ribose deacylase 1)
- APOBEC2 (apolipoprotein B mRNA editing enzyme catalytic subunit 2)
- TREML3P (triggering receptor expressed on myeloid cells like 3, pseudogene)
- ADCY10P1 (ADCY10 pseudogene 1)
- UNC5CL (unc-5 family C-terminal like)
- NFYA (nuclear transcription factor Y subunit alpha)
- UBR2 (ubiquitin protein ligase E3 component n-recognin 2)
- TSPO2 (translocator protein 2)
- FOXP4 (forkhead box P4)
- TRERF1 (transcriptional regulating factor 1)
- LRFN2 (leucine rich repeat and fibronectin type III domain containing 2)
- PRICKLE4 (prickle planar cell polarity protein 4)
- PGC (progastricsin)
- MIR4641 (microRNA 4641)
- GLP1R (glucagon like peptide 1 receptor)
- TFEB (transcription factor EB)
- TDRG1 (testis development regulator, piRNA precursor)
- LINC00951 (long independently transcribed non-coding RNA 951)
- FRS3 (fibroblast growth factor receptor substrate 3)
- NCR2 (natural cytotoxicity triggering receptor 2)
- SAYSD1 (SAYSVFN motif domain containing 1)
- LOC100131047
- MDFI (MyoD family inhibitor)
- TOMM6 (translocase of outer mitochondrial membrane 6)
- DNAH8 (dynein axonemal heavy chain 8)
- GLO1 (glyoxalase I)
- KCNK17 (potassium two pore domain channel subfamily K member 17)
- KCNK5 (potassium two pore domain channel subfamily K member 5)
- KCNK16 (potassium two pore domain channel subfamily K member 16)
- MRPS10 (mitochondrial ribosomal protein S10)
- C6orf132 (chromosome 6 open reading frame 132)
- GUCA1B (guanylate cyclase activator 1B)
- DAAM2 (dishevelled associated activator of morphogenesis 2)
- USP49 (ubiquitin specific peptidase 49)
- GUCA1A (guanylate cyclase activator 1A)
- BYSL (bystin like)
- MOCS1 (molybdenum cofactor synthesis 1)
- MED20 (mediator complex subunit 20)
- MIR30E (microRNA 30e)
- CCND3 (cyclin D3)
- TAF8 (TATA-box binding protein associated factor 8)
- MIR30C1 (microRNA 30c-1)
- KIF6 (kinesin family member 6)
- SCMH1 (Scm polycomb group protein homolog 1)
- SLFNL1 (schlafen like 1)
- NFYC (nuclear transcription factor Y subunit gamma)
- CITED4 (Cbp/p300 interacting transactivator with ED-rich tail 4)
- SLFNL1-AS1 (SLFNL1 antisense RNA 1)
- KCNQ4 (potassium voltage-gated channel subfamily Q member 4)
- CTPS1 (CTP synthase 1)
- RIMS3 (regulating synaptic membrane exocytosis 3)
- ZFP69B (ZFP69 zinc finger protein B)
- ZFP69 (ZFP69 zinc finger protein)
- ZNF684 (zinc finger protein 684)
- EXO5 (exonuclease 5)
- SMAP2 (small ArfGAP2)
- LOC100129534 (small nuclear ribonucleoprotein polypeptide N pseudogene)
- PRKCZ (protein kinase C zeta)
- MORN1 (MORN repeat containing 1)
- PRDM16 (PR/SET domain 16)
- ARHGEF16 (Rho guanine nucleotide exchange factor 16)
- MEGF6 (multiple EGF like domains 6)
- MIR3974 (microRNA 3974)
- MIR920 (microRNA 920)
- LINC00477 (long independently transcribed non-coding RNA 477)
- SOX5 (SRY-box transcription factor 5)
- BCAT1 (branched chain amino acid transaminase 1)

Low copy number (24):
APOBEC3B, APOBEC3A_B, CRAMP1, JPT2, RS1, CDKL5, CYP2A6, HLA-H, HLA-J, MIR876, MIR873, C9orf72, IFNK, EQTN, MOB3B, REXO6P, SMAD4, TEK, LINGO2, LOC100506422, TUSC1, IZUMO3, HCG4B, ELAVL2
